Organism: Homo sapiens
Source: CellMarker 2.0
Tissue: Retina
Condition: normal

Marker genes (6):
- PPEF2 (protein phosphatase with EF-hand domain 2): experiment (PMID 31653841)
- NR2E3 (nuclear receptor subfamily 2 group E member 3): experiment (PMID 31653841)
- NRL (neural retina leucine zipper): experiment (PMID 32023475)
- CNGA1 (cyclic nucleotide gated channel subunit alpha 1): experiment (PMID 31436334)
- PDE6A (phosphodiesterase 6A): experiment (PMID 31436334, 31653841)
- RHO (rhodopsin): experiment (PMID 31436334, 35303433)

Cell type: Rod cell, Retina
Cell Ontology: CL:0000604
Papers: A single-cell transcriptome atlas of the adult human retina. The EMBO journal 2019 (PMID 31436334) | Single-cell transcriptomic atlas of the human retina identifies cell types associated with age-related macular degeneration. Nature communications 2019 (PMID 31653841) | Single-Cell Transcriptomic Comparison of Human Fetal Retina, hPSC-Derived Retinal Organoids, and Long-Term Retinal Cultures. Cell reports 2020 (PMID 32023475) | Cell-specific cis-regulatory elements and mechanisms of non-coding genetic disease in human retina and retinal organoids. Developmental cell 2022 (PMID 35303433)
